Organism: Xenopus tropicalis
Source: Gene Ontology annotations
Aspect: molecular function
Evidence codes: IEA electronic annotation; ISS sequence or structural similarity

Genes annotated directly (1):
- pigm (phosphatidylinositol glycan anchor biosynthesis class M): enables, ISS; IEA

GO term: dol-P-Man:GlcN-acyl-PI alpha-1,4-mannosyltransferase activity
Catalysis of the reaction: a 2-acyl-6-alpha-D-glucosaminyl-1-(1-radyl,2-acyl-sn-glycero-3-phospho)-1D-myo-inositol + a di-trans,poly-cis-dolichyl beta-D-mannosyl phosphate = a 2-acyl-6-(alpha-D-mannosyl-(1->4)-alpha-D-glucosaminyl)-1-(1-radyl,2-acyl-sn-glycero-3-phospho)-1D-myo-inositol + a di-trans,poly-cis-dolichyl phosphate + H+.
Identifier: GO:0180041
Synonyms: glycosylphosphatidylinositol-mannosyltransferase I activity; GPI-MT-I activity
Parent terms: is a GPI mannosyltransferase activity; is a alpha-1,4-mannosyltransferase activity
